# axon development

Organism: Homo sapiens
Source: Harmonizome dataset GO Biological Process Annotations 2023
Set type: biological process
Association: gene-biological process associations from curated gene annotations
Measurement: association by literature curation

The progression of an axon over time. Covers axonogenesis (de novo generation of an axon) and axon regeneration (regrowth), as well as processes pertaining to the progression of the axon over time (fasciculation and defasciculation). (Gene Ontology, GO_0061564)

Genes (100):
RTN4RL1, APP, BHLHE22, ZDHHC17, APLP1, APBB1, POU4F1, BRSK1, ATL1, EPHB2, NEFH, RAB10, VASH2, DSCAML1, CDK5R1, PAK3, MGARP, ISL1, DCC, ATOH7, NEUROG2, NEUROD2, NMNAT2, DRD2, MAPK8IP3,
S100A6, RTN4, RAB3A, CNTN4, MTR, SSNA1, CDK5, OLIG2, SEMA5A, S100B, NTNG1, NEUROG3, SLITRK3, MAP1A, SLITRK2, ISL2, SVBP, BHLHE23, BRSK2, SHTN1, EPHB3, SLITRK1, OLIG3, FOLR1, SLITRK4,
BHLHA15, APLP2, RAB8A, PARD6B, MAPT, NEUROD4, WNT7A, LLGL1, SPTBN4, ADGRB1, AMIGO1, CAMSAP2, ANK3, CTNNA2, CCK, MARK2, GRM7, MAP1S, ARHGAP35, RTN4RL2, DOCK7, NEUROG1, CRTAC1, FGFR2, ATOH1,
SLITRK5, NRCAM, GAP43, GPM6B, BAIAP2, NTNG2, PLPPR4, NEUROD1, KLF7, PARD3, SLITRK6, NREP, L1CAM, AFG3L2, SLC25A46, OLIG1, TRIM46, NEUROD6, TAOK2, RYK, PLP1, MAP1B, PAX2, DHFR, ZPR1

Link: http://amigo.geneontology.org/amigo/term/GO_0061564
